# anal region

Organism: Caenorhabditis elegans
Source: WormEnrichr library Anatomy AutoRIF Predicted zscore
Set type: genes predicted for the term from their co-expression with genes already linked to it

Genes (200):
aex-3 afd-1 anoh-2 arrd-28 atgp-1 attf-4 B0198.3 bam-2 bug-1 C06B8.7 C14A11.2 C18B12.4 C24A8.6 C33E10.4 C36E8.4 cam-1 camt-1 cbp-1 cdh-1 ceh-20 cfi-1 chd-7 che-3 ckk-1 ckr-2
cla-1 cls-3 cnt-2 cpna-5 ctbp-1 daf-1 daf-19 daf-4 daf-5 ddr-2 dep-1 dgk-1 dgk-3 din-1 dip-2 dmsr-1 dpy-21 dpy-23 dpy-28 dys-1 egl-10 egl-2 F09E5.12 F10E7.9 F11A6.3
F25F8.1 F26F12.3 F28C1.3 F32B5.7 F33G12.6 F39C12.1 F46H5.4 F54C8.6 F58D5.5 fln-2 fmi-1 fmil-1 fnip-2 gbb-1 gei-8 gfrl-1 gogo-1 gpa-7 grk-1 grk-2 hda-4 hif-1 hmr-1 ikb-1 jac-1
jip-1 jnk-1 K02A6.3 K05F1.6 K09F5.6 K11E4.6 kel-1 klc-2 kpc-1 ldb-1 let-526 let-765 lin-14 lin-17 lin-59 lrk-1 lron-11 lrp-2 lst-6 M02E1.1 M03C11.1 madd-2 magi-1 mapk-15 marc-5
max-1 mig-38 mig-39 miz-1 mml-1 mnk-1 mpz-1 mtm-3 nca-2 ncam-1 nhl-3 nhr-20 nhr-4 nhr-88 nlr-1 nrx-1 nsy-1 nurf-1 ogt-1 olrn-1 pde-3 pef-1 pek-1 phkb-1 pkn-1
plx-1 plx-2 pqn-41 ptp-1 ptp-3 ptrg-1 qui-1 rbc-1 rbc-2 rig-1 rig-4 rpi-2 rpm-1 rpms-1 rsf-1 sax-3 sea-2 set-16 shn-1 slo-1 sma-9 snx-27 soem-1 spc-1 spv-1
ssl-1 sup-12 sup-37 syd-1 syd-2 syg-1 syg-2 T28D6.4 tbc-13 ten-1 tftc-1 toca-1 toe-4 trk-1 trpp-9 twk-2 unc-103 unc-13 unc-16 unc-2 unc-26 unc-31 unc-33 unc-36 unc-44
unc-5 unc-70 unc-73 unc-79 vab-1 vab-15 vps-50 W03G11.4 W08A12.3 wdfy-3 Y105C5A.2 Y39G10AR.11 Y41D4A.7 Y43F8C.3 Y57G11C.18 Y60A3A.11 Y64G10A.7 Y92H12BM.1 zag-1 ZC443.3 zfh-2 zfp-1 ZK287.1 ZK899.3 zoo-1
